Curated Gene Ontology annotations of one organism
Evidence codes: EXP inferred from experiment; ISS sequence or structural similarity

extracellular region (cellular component, GO:0005576)
- P0DTR3 (Delta-actitoxin-Bca1a): located in, EXP PMID:31330191

nematocyst (cellular component, GO:0042151)
- P0DTR3: located in, ISS

Organism: Bunodosoma capense
